Organism: Danio rerio
Source: Alliance of Genome Resources disease annotations
Evidence codes: IEA electronic annotation; TAS traceable author statement

Associated genes (117):
- cryba1a (crystallin, beta A1a): marker via orthology, IEA based on CRYBA1 (Hsa) | implicated via orthology, IEA based on CRYBA1 (Hsa), Cryba1 (Rno)
- mafb (MAF bZIP transcription factor b): implicated via orthology, IEA based on MAF (Hsa)
- casp3b (caspase 3, apoptosis-related cysteine peptidase b): marker via orthology, IEA based on Casp3 (Rno)
- crygmx (crystallin, gamma MX): implicated via orthology, IEA based on Cryga (Mmu), Cryge (Mmu)
- gstm.2 (glutathione S-transferase mu tandem duplicate 2): implicated via orthology, IEA based on GSTM1 (Hsa)
- brca2 (BRCA2 DNA repair associated): implicated via orthology, IEA based on Brca2 (Rno)
- crygm5 (crystallin, gamma M5): implicated via orthology, IEA based on Cryga (Mmu), Cryge (Mmu); IEA based on CRYGC (Hsa)
- cryba4 (crystallin, beta A4): marker via orthology, IEA based on Cryba4 (Rno)
- crygm2e (crystallin, gamma M2e): implicated via orthology, IEA based on CRYGC (Hsa); IEA based on Cryga (Mmu), Cryge (Mmu)
- cryaa (crystallin, alpha A): implicated, TAS (vu532) PMID:26149094 | implicated via orthology, IEA based on Cryaa (Rno)
- sord (sorbitol dehydrogenase): implicated via orthology, IEA based on Sord (Mmu)
- crybb1l2 (crystallin, beta B1, like 2): implicated via orthology, IEA based on CRYBB1 (Hsa)
- lim2.4 (lens intrinsic membrane protein 2.4): implicated via orthology, IEA based on LIM2 (Hsa)
- psmc3 (proteasome 26S subunit, ATPase 3): implicated, TAS PMID:32500975
- mafa (MAF bZIP transcription factor a): implicated via orthology, IEA based on MAF (Hsa)
- arl2 (ARF like GTPase 2): implicated via orthology, IEA based on ARL2 (Hsa)
- fdft1 (farnesyl-diphosphate farnesyltransferase 1): implicated via orthology, IEA based on Fdft1 (Rno)
- crygs3 (crystallin, gamma S3): implicated via orthology, IEA based on CRYGC (Hsa)
- crygm6 (crystallin, gamma M6): implicated via orthology, IEA based on Cryga (Mmu), Cryge (Mmu); IEA based on CRYGC (Hsa)
- lim2.2 (lens intrinsic membrane protein 2.2): implicated via orthology, IEA based on LIM2 (Hsa)
- anxa1a (annexin A1a): marker via orthology, IEA based on Anxa1 (Rno)
- gpx1a (glutathione peroxidase 1a): implicated via orthology, IEA based on Gpx1 (Rno)
- crygm2b (crystallin, gamma M2b): implicated via orthology, IEA based on CRYGC (Hsa); IEA based on Cryga (Mmu), Cryge (Mmu)
- lim2.3 (lens intrinsic membrane protein 2.3): implicated via orthology, IEA based on LIM2 (Hsa)
- akr1b1.2 (aldo-keto reductase family 1, member B1 (aldose reductase), tandem duplicate 2): implicated via orthology, IEA based on AKR1B1 (Hsa); IEA based on AKR1B1 (Hsa), Akr1b1 (Rno)
- ipo13b (importin 13b): implicated, TAS PMID:29700284
- pitx3 (paired-like homeodomain 3): implicated via orthology, IEA based on PITX3 (Hsa)
- pgrmc1 (progesterone receptor membrane component 1): implicated, TAS PMID:33867527
- crim1 (cysteine rich transmembrane BMP regulator 1 (chordin-like)): implicated, TAS PMID:30979021
- mthfr (methylenetetrahydrofolate reductase (NAD(P)H)): implicated via orthology, IEA based on MTHFR (Hsa)
- gpx1b (glutathione peroxidase 1b): implicated via orthology, IEA based on Gpx1 (Rno)
- lss (lanosterol synthase (2,3-oxidosqualene-lanosterol cyclase)): implicated via orthology, IEA based on LSS (Hsa), Lss (Mmu)
- jam3a (junctional adhesion molecule 3a): implicated via orthology, IEA based on JAM3 (Hsa)
- anxa1c (annexin A1c): marker via orthology, IEA based on Anxa1 (Rno)
- sod1 (superoxide dismutase 1, soluble): implicated via orthology, IEA based on SOD1 (Hsa)
- gstt1b (glutathione S-transferase theta 1b): implicated via orthology, IEA based on GSTT1 (Hsa)
- slc9a1a (solute carrier family 9 member A1a): implicated via orthology, IEA based on Slc9a1 (Rno)
- tkfc (triokinase/FMN cyclase): implicated via orthology, IEA based on TKFC (Hsa)
- slc45a2 (solute carrier family 45 member 2): implicated, TAS (b4) PMID:27141993
- far1 (fatty acyl-CoA reductase 1): implicated via orthology, IEA based on FAR1 (Hsa)
- si:dkey-57a22.14 (si:dkey-57a22.14): implicated via orthology, IEA based on CRYGC (Hsa)
- anxa1d (annexin A1d): marker via orthology, IEA based on Anxa1 (Rno)
- crybb2 (crystallin, beta B2): implicated via orthology, IEA based on CRYBB2 (Hsa) | implicated, TAS (scu201) PMID:41989229
- gfer (growth factor, augmenter of liver regeneration (ERV1 homolog, S. cerevisiae)): implicated via orthology, IEA based on GFER (Hsa)
- anxa1b (annexin A1b): marker via orthology, IEA based on Anxa1 (Rno)
- cryba1b (crystallin, beta A1b): implicated via orthology, IEA based on CRYBA1 (Hsa)
- ctdp1 (CTD phosphatase 1): implicated via orthology, IEA based on CTDP1 (Hsa)
- slc2a3a (solute carrier family 2 member 3a): marker via orthology, IEA based on Slc2a3 (Rno)
- crygm4 (crystallin, gamma M4): implicated via orthology, IEA based on CRYGC (Hsa); IEA based on Cryga (Mmu), Cryge (Mmu)
- fgf2 (fibroblast growth factor 2): marker via orthology, IEA based on FGF2 (Hsa)
- cdkn1bb (cyclin dependent kinase inhibitor 1Bb): implicated via orthology, IEA based on Cdkn1b (Rno)
- dre-mir-184-1 (microRNA 184): implicated via orthology, IEA based on MIR184 (Hsa)
- pank4 (pantothenate kinase 4 (inactive)): implicated via orthology, IEA based on PANK4 (Hsa), Pank4 (Mmu)
- g6pd (glucose-6-phosphate dehydrogenase): implicated via orthology, IEA based on G6pd (Rno)
- ccl35.2 (chemokine (C-C motif) ligand 35, duplicate 2): marker via orthology, IEA based on Ccl11 (Rno)
- xylt2 (xylosyltransferase II): implicated via orthology, IEA based on XYLT2 (Hsa)
- gstt1a (glutathione S-transferase theta 1a): implicated via orthology, IEA based on GSTT1 (Hsa)
- dnase2b (deoxyribonuclease 2 beta): implicated via orthology, IEA based on Dnase2b (Mmu)
- trpm3 (transient receptor potential cation channel, subfamily M, member 3): implicated via orthology, IEA based on TRPM3 (Hsa), Trpm3 (Mmu)
- mmp30 (matrix metallopeptidase 30): marker via orthology, IEA based on MMP3 (Hsa)
- akr1b1.1 (aldo-keto reductase family 1, member B1 (aldose reductase), tandem duplicate 1): implicated via orthology, IEA based on AKR1B1 (Hsa), Akr1b1 (Rno); IEA based on AKR1B1 (Hsa)
- adam10b (ADAM metallopeptidase domain 10b): marker via orthology, IEA based on Adam10 (Rno)
- p3h2 (prolyl 3-hydroxylase 2): implicated via orthology, IEA based on P3H2 (Hsa)
- supt7l (SPT7 like, STAGA complex subunit gamma): implicated via orthology, IEA based on SUPT7L (Hsa)
- nop10 (NOP10 ribonucleoprotein homolog (yeast)): implicated via orthology, IEA based on NOP10 (Hsa)
- slc2a3b (solute carrier family 2 member 3b): marker via orthology, IEA based on Slc2a3 (Rno)
- map2k1 (mitogen-activated protein kinase kinase 1): implicated via orthology, IEA based on Map2k1 (Rno)
- bfsp2 (beaded filament structural protein 2, phakinin): implicated via orthology, IEA based on BFSP2 (Hsa)
- gstm.1 (glutathione S-transferase mu, tandem duplicate 1): implicated via orthology, IEA based on GSTM1 (Hsa)
- pon1 (paraoxonase 1): marker via orthology, IEA based on PON1 (Hsa)
- pax6a (paired box 6a): implicated via orthology, IEA based on PAX6 (Hsa), Pax6 (Mmu)
- gja8b (gap junction protein alpha 8 paralog b): implicated via orthology, IEA based on GJA8 (Hsa), Gja8 (Rno)
- mipa (major intrinsic protein of lens fiber a): implicated via orthology, IEA based on MIP (Hsa)
- crygm2c (crystallin, gamma M2c): implicated via orthology, IEA based on CRYGC (Hsa); IEA based on Cryga (Mmu), Cryge (Mmu)
- nfe2l2a (nfe2 like bZIP transcription factor 2a): implicated via orthology, IEA based on NFE2L2 (Hsa)
- ccl38.6 (chemokine (C-C motif) ligand 38, duplicate 6): marker via orthology, IEA based on Ccl11 (Rno)
- cthl (cystathionase (cystathionine gamma-lyase), like): implicated via orthology, IEA based on Cth (Rno)
- aldh18a1 (aldehyde dehydrogenase 18 family, member A1): implicated via orthology, IEA based on ALDH18A1 (Hsa)
- nfe2l2b (nfe2 like bZIP transcription factor 2b): implicated via orthology, IEA based on NFE2L2 (Hsa)
- pax6b (paired box 6b): implicated via orthology, IEA based on PAX6 (Hsa), Pax6 (Mmu)
- nr3c1 (nuclear receptor subfamily 3, group C, member 1 (glucocorticoid receptor)): implicated via orthology, IEA based on Nr3c1 (Rno)
- crybb1 (crystallin, beta B1): implicated via orthology, IEA based on CRYBB1 (Hsa)
- slc33a1 (solute carrier family 33 member 1): implicated via orthology, IEA based on SLC33A1 (Hsa)
- b2m (beta-2-microglobulin): marker via orthology, IEA based on B2M (Hsa)
- gclc (glutamate-cysteine ligase, catalytic subunit): implicated via orthology, IEA based on Gclc (Mmu)
- sipa1l3 (signal-induced proliferation-associated 1 like 3): implicated, TAS PMID:26231217
- gsr (glutathione-disulfide reductase): implicated via orthology, IEA based on Gsr (Rno) | marker via orthology, IEA based on GSR (Hsa)
- lim2.1 (lens intrinsic membrane protein 2.1): implicated via orthology, IEA based on LIM2 (Hsa)
- bcor (BCL6 corepressor): implicated via orthology, IEA based on BCOR (Hsa)
- ccl38.1 (chemokine (C-C motif) ligand 38, duplicate 1): marker via orthology, IEA based on Ccl11 (Rno)
- fas (Fas cell surface death receptor): marker via orthology, IEA based on FAS (Hsa)
- galk1 (galactokinase 1): implicated via orthology, IEA based on GALK1 (Hsa)
- crygm2f (crystallin, gamma M2f): implicated via orthology, IEA based on CRYGC (Hsa); IEA based on Cryga (Mmu), Cryge (Mmu)
- ogg1 (8-oxoguanine DNA glycosylase): implicated via orthology, IEA based on OGG1 (Hsa)
- crygm2a (crystallin, gamma M2a): implicated via orthology, IEA based on CRYGC (Hsa); IEA based on Cryga (Mmu), Cryge (Mmu)
- crygmxl1 (crystallin, gamma MX, like 1): implicated via orthology, IEA based on Cryga (Mmu), Cryge (Mmu); IEA based on CRYGC (Hsa)
- zmp:0000001138 (zmp:0000001138): marker via orthology, IEA based on B2M (Hsa)
- med27 (mediator complex subunit 27): implicated via orthology, IEA based on MED27 (Hsa)
- hsf4 (heat shock transcription factor 4): implicated, TAS PMID:23507146; TAS (hzu5) PMID:31786107 | implicated via orthology, IEA based on HSF4 (Hsa)
- pik3c2a (phosphatidylinositol-4-phosphate 3-kinase, catalytic subunit type 2 alpha): implicated, TAS (sa12328) PMID:34882480; TAS (sa10124) PMID:34882480 | implicated via orthology, IEA based on PIK3C2A (Hsa)
- cat (catalase): marker via orthology, IEA based on CAT (Hsa), Cat (Rno)
- gja3 (gap junction protein, alpha 3): implicated via orthology, IEA based on GJA3 (Hsa), Gja3 (Rno)
- pikfyve (phosphoinositide kinase, FYVE finger containing): implicated, TAS (shz1) PMID:35023829
- cryaba (crystallin, alpha B, a): marker via orthology, IEA based on Cryab (Rno) | implicated, TAS (asu2) PMID:38705506
- slc9a1b (solute carrier family 9 member A1b): implicated via orthology, IEA based on Slc9a1 (Rno)
- cryabb (crystallin, alpha B, b): implicated, TAS (asu3) PMID:38705506 | marker via orthology, IEA based on Cryab (Rno)
- wfs1a (Wolfram syndrome 1a (wolframin)): implicated via orthology, IEA based on Wfs1 (Rno)
- mipb (major intrinsic protein of lens fiber b): implicated via orthology, IEA based on MIP (Hsa)
- jam3b (junctional adhesion molecule 3b): implicated via orthology, IEA based on JAM3 (Hsa)
- ints1 (integrator complex subunit 1): implicated, TAS (s4002b) PMID:30622326
- gja8a (gap junction protein alpha 8 paralog a): implicated via orthology, IEA based on GJA8 (Hsa), Gja8 (Rno)
- galt (galactose-1-phosphate uridylyltransferase): implicated via orthology, IEA based on GALT (Hsa); IEA based on Galt (Rno)
- lim2.5 (lens intrinsic membrane protein 2.5): implicated via orthology, IEA based on Lim2 (Mmu); IEA based on LIM2 (Hsa)
- crygm7 (crystallin, gamma M7): implicated via orthology, IEA based on Cryga (Mmu), Cryge (Mmu); IEA based on CRYGC (Hsa)
- rbm24a (RNA binding motif protein 24a): implicated, TAS PMID:30979021
- dkc1 (dyskerin pseudouridine synthase 1): implicated via orthology, IEA based on DKC1 (Hsa)
- casp3a (caspase 3, apoptosis-related cysteine peptidase a): marker via orthology, IEA based on Casp3 (Rno)

Further genes annotated to more specific terms (75):
gstp1.1, chmp4ba, zgc:101040, unc45b, slc16a12b, slc25a5, rab3gap1, col11a1b, nhsb, si:rp71-1f1.5, nhsa, wrn, timm29, chmp4bb, zgc:172145, glsb, cryba2a, lemd3, inpp5kb, zgc:173594, slc16a12a, tiam2a, foxe3, hsp70l, sil1,
fto, tiam1b, gstp1.2, fyco1a, col11a1a, slc25a6, fyco1b, wfs1b, inpp5ka, clpb, hspb2, viml, slc25a4, si:dkey-78a14.4, glsa, itm2ba, vim, rab3gap2, ercc1, crybb3, cryba2b, dnmbp, hspa1b, si:dkey-251i10.1, opa3,
abhd12, tdrd7a, rab18a, epha2a, cdkn1ba, hycc1, epha2b, agk, epg5, rab18b, si:dkey-78a14.5, hsp70.3, ercc2, hsp70.1, tbc1d20, srd5a3, atm, tdrd7b, itm2bb, sirt1, mt2, gemin4, xrcc1, zgc:103601, crygs2

Disease: cataract
A lens disease characterized by clouding of the lens inside the eye which leads to a decrease in vision.
Identifier: DOID:83
Synonyms: cataracts; Lens Opacification; lens opacities; lens opacity; membranous cataract; membranous cataracts
Parent terms: is a monogenic disease; is a lens disease
Child terms with annotated genes: Kahrizi syndrome (1); Warburg micro syndrome (5); Vici syndrome (1); Nance-Horan syndrome (2); hypomyelinating leukodystrophy 5 (1); CASGID syndrome (2); ITM2B-related cerebral amyloid angiopathy 2 (2); neurodevelopmental disorder with cataracts, poor growth, and dysmorphic facies (1); cataract 47 (2); cataract 48 (3); foveal hypoplasia 1 (2); aniridia 1 (2); adult-onset myofibrillar myopathy 2A (4); Sengers syndrome (6); PHARC syndrome (1); Marinesco-Sjogren syndrome (1); congenital muscular dystrophy with cataracts and intellectual disability (2); cerebrooculofacioskeletal syndrome 2 (1); cerebrooculofacioskeletal syndrome 4 (1); neurodevelopmental disorder with microcephaly, cataracts, and renal abnormalities (1); 3-methylglutaconic aciduria type 7 (1); cataract 6 multiple types (2); cataract 34 multiple types (1); cataract 1 multiple types (2); cataract 27 (2); cataract 4 multiple types (13); cataract 2 multiple types (13); cataract 39 multiple types (13); cataract 42 (2); cataract 18 (2); cataract 12 multiple types (1); cataract 20 multiple types (1); cataract 41 (2); cataract 46 juvenile-onset (1); cataract 38 (1); cataract 36 (2); cataract 30 (2); cataract 11 multiple types (1); cataract 16 multiple types (2); cataract 15 multiple types (2); cataract 14 multiple types (1); cataract 5 multiple types (1); cataract 21 multiple types (2); cataract 10 multiple types (2); cataract 43 (1); cataract 7 (12); cataract 45 (1); cataract 19 multiple types (5); cataract 31 multiple types (2); cataract 9 multiple types (2); cataract 44 (1); cataract 22 multiple types (1); cataract 3 multiple types (1); cataract 17 multiple types (2); cataract 23 (1); cataract 40 (2); hereditary spastic paraplegia 9A (1); hyperferritinemia-cataract syndrome (2); optic atrophy 3 (1); Marshall syndrome (2)
